Organism: Homo sapiens
Source: Harmonizome dataset JASPAR Predicted Human Transcription Factor Targets 2025
Set type: transcription factor
Association: target gene-transcription factor associations predicted using known transcription factor binding site motifs
Measurement: association by computational motif search

Genes (1471):
H3C7, ENOSF1, EHF, CRISP1, SLC35A2, MOGAT2, H4C15, TNFSF13B, SELENOP, ARPC4-TTLL3, OR10AD1, KCTD18, CLCA4, SHF, OR51F1, MMP7, KRTAP20-3, ACTN2, ANTXR1, THSD4, LMOD1, KRTAP19-6, GEMIN4, CD1C, STRIP1,
SLC38A1, CCDC66, POLR2H, SDC2, EIF3F, OR4L1, SNRNP27, AKAP17A, OR10V1, CLDN20, IRF1, OR5M11, SYNGAP1, OR8I2, FFAR2, ZNF561, ETDC, TNFRSF13B, TBC1D17, PMF1-BGLAP, CT45A8, ZBED1, DHRSX, HSFY2, TUBG2,
SPANXA2, SMIM10L2B, SLC5A4, CMC4, DSG4, RBMXL2, GPRASP1, CRTAM, SSX4, PRR23D2, FOLR3, GP2, FMC1-LUC7L2, GLYAT, OR13C2, NOPCHAP1, CLEC1B, SPEM2, PTPRF, MAP4K2, TINAGL1, GMNC, CD84, C4BPA, OR6K2,
KCNJ1, SGPP2, CASD1, SCGB1A1, UGT3A1, TAAR8, BANF2, RBMX, DCPS, LRP12, VWA2, TIGD1, EIF4E2, FXYD6-FXYD2, WBP11, PLSCR2, CARD14, CCAR1, HMSD, LILRB1, COQ9, CIAPIN1, SLAMF7, LHFPL7, CASP8,
NRSN2, ZSCAN2, FLG2, PCSK1, TTK, SPATA31A1, OR52B4, HSPA4L, CDY2A, SNX6, KAT7, GCNT2, TMEM186, CATSPER2, MSANTD3-TMEFF1, HOOK2, UQCC3, XTBD1, CALHM5, STAM2, MRPL37, SPMIP11, DYNAP, PRL, NCAN,
PADI4, CFAP107, PRPF38A, GRAPL, TOMM7, PROC, CHRFAM7A, CPT2, WSB2, CAPN13, DLC1, MYT1L, FAM81B, ATAT1, BMX, MOGAT1, KRTAP6-3, CFAP36, CR1, TVP23C-CDRT4, ECRG4, CHRNA1, SSBP1, TRAPPC2, OFD1,
GPR42, RALYL, SOX6, OR7E24, VWF, RFPL4B, KCNN4, CYP2C8, CABP5, CEBPZOS, GOLGA1, PCDHGA10, PATE1, CBX2, VRK1, HADHB, INSYN2B, EPC1, MYOM3, DLEC1, CABS1, TAS2R9, LMNTD1, PTP4A1, DIDO1,
OR1N1, KRTAP13-3, AKR1C4, TXNDC2, CDC42EP3, SERPINE3, MED23, ENPP3, CIMIP7, LMO3, OR5I1, MPV17, OR4C13, KLRC4, OR8G5, ARMCX5, ZSCAN16, LIPM, OR8U3, OR5M9, RPS27A, EPN2, SPANXN3, BCHE, H2AL3,
FAM110B, OR5H15, LRRFIP2, CRIPTO3, OR2L5, APOBEC3A_B, SEC24D, PLEKHM3, UBXN10, ELMO2, IQCK, TSEN2, CCNJ, NXPE4, SNRPD2, OVGP1, COL17A1, ZNF765, CHST11, ANGEL1, ANKFY1, ZCCHC18, GRIPAP1, PLGLB2, YPEL4,
STMN1, ABHD12B, OR6X1, ZNF560, SPRR3, UBC, CLIC5, ARRDC4, ZSCAN5A, OR5B2, PRKAR1A, SLC16A7, TRPC5OS, ODF1, PELI3, MFAP3L, ARHGEF19, XAF1, PINX1, TMEM89, BSCL2, UBR2, OR4A15, PPY, KRTAP19-1,
VPS37C, TAS2R20, ASB17, MED12, KRTAP9-1, HTR2B, KRTAP3-1, TRAPPC3, PCSK2, BRIP1, CST7, ZNF286A, H2AC11, PYROXD1, MT1F, SP8, ST6GALNAC1, OR51L1, OR2A4, CR2, CCNB3, TMEM242, GSTCD, DCBLD1, SPATA7,
CRYBA1, TAF13, HSDL2, JPT1, PHGDH, GBA3, CDC42SE2, ENPP2, AGA, SLC60A2, PTPRC, TRIM67, LACC1, PKN2, ING1, PRKAR2B, PRKD2, BTG2, TRIM23, RPL36AL, USP30, SPATA31A7, SPATA31A5, SPATA31A6, SLC7A13,
MGAM2, KRTAP11-1, NUDT10, MTM1, HLA-A, CHD9NB, OR5K3, WDR11, SERPINA9, KIF2B, SLC13A1, OR51V1, MAP4K5, CDA, ERBIN, EFCAB10, FUT8, BLNK, PSTPIP1, CDH15, TRPV1, FKBP1C, ABCB1, CDY1, SSB,
RAP1B, FGD6, OR13C5, SHISAL2B, HMHB1, VEZT, IFNA2, DUT-AS1, CCNG2, GLMN, PCDHA1, TRPC6, GALNT15, GPAT2, PINK1, PXMP2, CHRNA6, TMEM144, MRAP, RNF122, TSKU, OR10H2, NDUFC2, TMSB15B, NSRP1,
TADA3, STEAP2, RBL2, TMEM106C, PPP1R2C, CD4, PZP, ZNF260, PLPPR2, TBPL2, OR13C8, RBM22, BCS1L, RPS20, FOLR2, NPY1R, KCTD14, STPG4, TEX19, OR51A2, SELE, PCDHGB3, HOMER2, NLRP4, PLPP6,
OR2AE1, SLF2, CLCA1, DLGAP3, TMEM244, CADM4, IRAG1, VN1R4, SLCO1B3-SLCO1B7, VPS25, RGL4, ADD3, CCDC88C, KCTD17, SMOX, HMBOX1, ITGB1BP2, COX20, SCD, MYPOP, TBCC, POF1B, KRTAP5-2, MRAP2, USP33,
GZMB, KCNH8, ZNF609, CENPK, PPWD1, NEIL3, KIF3B, MAGEB6, ETV1, CT47C1, NKAPL, RHOXF1, DHX34, KCNMB3, CT45A7, RBP3, STX3, ZCCHC3, ASIC3, HNF1A, GRIA1, ABHD2, TMEM169, TUBGCP4, PSMF1,
FCHO2, SRPK1, ADAM20, PAPPA2, COX7B, CPLX3, ANO2, FAM90A10, TSPY10, REG1B, ZNF677, TCF20, GGACT, AP1S2, OR52B2, PTPRK, RANBP17, TECRL, NPS, FAM227A, CBY1, P4HA3, GIMAP4, GPX6, ADIPOR2,
FCGR3B, ZNF487, ITIH4, UMPS, GMIP, SPDYE5, SPDYE21, BAALC, YY2, SDCCAG8, HLTF, SETDB2, SAP30, LDLR, PRKAB1, OR4F17, EXTL3, SCAP, GINM1, OR4C12, ZNF518A, SPANXA1, SPANXD, HCAR1, TACR1,
RSPH9, AREG, ADORA3, MSANTD4, LGALS3, RPAP1, KRTAP25-1, MROH2B, LYZL6, SMIM20, LIN28B, CHST13, AAMDC, NBPF6, FAM174A, HTR3E, ZP2, LIPF, CATSPERT, KRTAP9-6, ARL2BP, TSACC, SH2D3C, MEF2A, ZNF679,
WDR76, POTEF, MYG1, PCDHGB4, SNRPF, MAB21L2, ACP4, CHI3L1, CNBD1, OR6C70, NFE2L3, CLCA2, SLC2A11, OR4S1, PPP3R1, HTR1E, SMAD1, PTPRZ1, ATL1, LRRC66, NBPF19, NPIPB3, NPIPB4, OR4A5, OR2T2,
LAG3, GPD1L, FCAR, OPN1MW3, SMARCAL1, ATP11C, NSUN3, ZNF428, STRBP, CAV2, PALLD, SCPEP1, HAPLN2, HBQ1, MRNIP, FCGR2B, FCGR2C, TEAD3, KRTAP5-3, NDNF, PDAP1, BUD31, VRK2, PPFIBP1, MMP10,
OR2A42, TMEM236, VGLL1, ANXA1, GLCE, MAGEA11, PSMD1, AFF1, ATAD5, GCSAML, QPCTL, GPR150, ANAPC7, OR6S1, EXOSC8, IGBP1, CCDC18, SLC45A2, LINC02268, CCL18, SERINC3, SLTM, AAK1, PDHA1, DNTT,
CDRT15L2, LRRC74A, MDFIC, MTMR6, TMPRSS3, KRT84, PPIAP39, OR5H14, RNF19A, TTC1, MOGAT3, IGFL2, HLA-DRA, CA3, SECISBP2L, IDO2, CCDC192, OR2B8, MARCHF7, OR2J3, AKR1E2, SEPHS1, GUF1, CDH10, CRYBB2,
SULT1C3, MMRN1, ABCB11, SERPINB3, SERPINB4, LGALS16, GORAB, LARS1, PGBD1, RNLS, MTCL3, LRRC43, EPHB1, KLRC3, CLK4, ADAMTS19, EYS, GGTLC2, CD320, CIMIP1, CHD1L, MBD3L2, MRPS16, TSSK2, PPP1R3A,
S1PR1, MRPL19, ERAP2, NME5, KLHL12, GPC2, KRTAP19-8, STAG3, SLC35G6, DTX4, NAALADL2, OR2A7, CEACAM18, MYADML2, MS4A7, MS4A14, HES5, OPN5, FTHL17, FBXO16, ROCK2, MYRIP, RASSF4, SLC22A10, COX7A2,
GDF9, SERPING1, ZNF606, TMEM139, OR1C1, DCAF11, FAM110A, OR5K4, CLIP4, FCGBP, SLC36A3, SIPA1L1, OR14A2, MT4, ZNF275, SLC2A9, BTBD17, CPB2, BCL11B, SOWAHD, DPEP3, PLEKHS1, LEMD1, DPPA2, LDB3,
ERVW-1, BAZ1A, MRGPRX1, LHX1, ZDHHC8, IRAK1BP1, DCAF4L1, DHRS7C, NRROS, PIGX, TMEM126A, GUCY1A1, OR2C3, EPX, CRYGS, TSC22D2, ACOD1, ELOB, POU5F1B, SMIM19, PSKH1, RHBDD1, REC8, AGO1, CD3E,
ZNF35, OR12D3, MOCS2, UQCRC2, OR51B4, DORIP1, BPNT1, SMR3B, BOD1L2, CCR6, ABHD4, DHDDS, MLLT10, PYDC2, ARMC3, PHACTR2, AGXT2, PPFIA2, ZCCHC9, KRABD4, CLCF1, ERICH6B, OR1M1, PXDNL, ATP5PO,
TRIM58, EFCAB8, MMP12, TMT1A, CYP2D7, IL36R, CCDC160, TDO2, SLC25A46, DDX53, PARP9, DAPK2, GDI1, LSM4, OR2M3, DNAJB8, SPSB3, UEVLD, CD69, MISFA, ISY1-RAB43, TSSK4, FNTA, CCR2, GRIK5,
DGKQ, PRR5-ARHGAP8, IDUA, HYAL4, TEX47, IL9, SCYGR8, H4C7, AGAP4, GIMAP5, PLCG2, KLRC4-KLRK1, OR4C45, TMLHE, ADAMTS6, PIGC, OR1S2, TM4SF18, ITM2A, ETF1, SLC35G3, CCDC169-SOHLH2, SNTN, FBXO21, TMPRSS11B,
BAZ2B, FBP1, ZFAND6, LURAP1L, OR10G6, SLC46A3, DSC3, DEF8, KIF24, GASK1B, ZNF655, PCDHA13, LEAP2, DCTN1, AMER2, ENAM, CEP85L, HRNR, TNFAIP6, FLACC1, TMSB15C, UBE2E3, PTPMT1, OR51Q1, ARHGEF33,
CFH, OR10X1, ABCB5, RHOB, DIPK2B, STARD6, DEFA3, POLR1B, OR10A7, CMA1, LELP1, OR9A2, SPATA21, OR5H1, NCR1, HGD, CHURC1-FNTB, PTS, MTRFR, ASB12, DNAAF19, PRNP, SGTB, EFTUD2, KRT26,
SLC25A21, ACE2, ZNF566, PJA2, AADACL2, PLSCR5, RGS21, TRIM59, ZNF24, FKBP7, ACTMAP, PXYLP1, COL4A1, GREM2, KRTAP15-1, CSNK2A3, DEFB106B, PCDHA4, OR10C1, CLDN12, SLC16A10, CLRN1, CKAP2L, CAMKMT, PREPL,
NUP205, QPCT, OR4F29, OR4F21, IL32, IQCJ, OR4F16, HRH4, ALX1, TMEM94, CDK8, ZNF397, PCDHB11, ADD1, CC2D2B, PRPF38B, OR14J1, DYNLT1, CCL16, SYTL3, LHX6, OR2T5, PAMR1, DSG3, MICAL3,
TOE1, TEDDM1, STX19, PEX11G, HEMGN, OR13G1, EDC4, TGM7, GYPC, MAP7D1, CRISPLD1, LPAR4, STK32B, RNASE6, NKTR, PNKP, TIRAP, RBM15, OR5H6, GZMA, OR10W1, FGF17, TCHH, P3H1, CCT8L2,
TLR8, KRT33A, DEFB135, FGB, ZNF154, DET1, HMGCR, SPINDOC, RAI1, RTL8C, ADGRG1, EYA3, ESCO2, WDR64, SLITRK4, SPACA5B, CALCB, DRC10, ZNF705B, HNRNPC, MECR, BOD1, MED13, CASP4, TMPRSS5,
ADNP, IL13RA2, DNAL1, SSU72L1, SSU72L4, RBPJL, C1QB, ECSCR, HRH2, ALG5, FAM47C, FAM47B, DCAF8L2, SPATA31D4, SPATA31D3, TRMT2A, HBS1L, PWP1, PARVG, GUCA1ANB-GUCA1A, CCNY, KRTAP4-5, PCIF1, UGT2B10, AICDA,
WDR38, LILRB2, MUS81, SHBG, KCNE2, TRHDE, ERLN, AASDH, EYA1, CAPNS2, TAS1R2, ANKRD13A, MASTL, UCN2, NPY4R2, SUPV3L1, MRPS18B, PNPLA7, UNC5CL, MYH2, LSM6, TYRP1, POLR2M, LGR6, TAS2R46,
ANKRD30B, ZC3H11C, EXOC6B, SRFBP1, HLA-DRB1, RBMS3, OR2T35, KCTD4, ZNF521, SLC17A6, TTC39C, YWHAG, OR4K14, LCE3C, RNASEH2B, KRTAP5-11, IFRD2, TDRD5, OR5D18, ZNF17, SLC4A3, OR5L2, OPN1SW, PIK3CG, UBE2Q2,
CLIC6, OR2T10, ANKRD37, FRMPD2, POLR2E, DNASE2B, CADPS2, LOC100996750, TACR2, IQGAP1, OR10G3, NHSL2, CWF19L2, PTAR1, CLCNKB, R3HCC1, MYO1A, FMN2, PTTG2, BLM, PTPRQ, H2BC4, TAC1, SMTN, OR13H1,
INPP1, NKD2, OR6Y1, IFNA7, IFNA10, TAAR6, SLCO1A2, SYAP1, HACD4, RASSF3, NLRP10, CPNE6, HMCN2, SULT1C4, OR2H1, OR11A1, KIAA1755, E2F4, PSME3, UBE3C, CLEC9A, NPIPB6, OTOR, SYNE4, KRTAP4-12,
NUDT19, G6PC1, SSUH2, KALRN, AGTR1, PCDHA3, IFIT3, DNAJB6, DMRTA1, RFC5, POSTN, USP26, SLC7A2, ANKRD36, GSTO1, YJU2B, TRRAP, TALDO1, DEFB109B, OR2T33, SLPI, MRPL9, OVOL2, OR4M2B, LSMEM2,
SERPINB8, CBR4, ANKRD45, OIT3, MAP1B, MFSD11, DYDC2, CPNE1, MYOF, SPART, SCYGR6, FAM236A, LRRC3B, TTC32, PHF14, OR52L1, RAB9B, OBP2A, PPM1A, MINDY4, PCNX1, EBPL, DDX6, ETS1, PSMA2,
NUDT4, PISD, SOSTDC1, ZNF324B, KLHDC8A, PMEL, HBE1, NCF4, OR51B5, ECI2, HBG2, ARPP19, DPYD, KDM4C, PLAAT5, DMAC1, RABEPK, PPARGC1A, OXER1, OBP2B, LCE2D, SAMD7, NIPAL1, TRPM8, RPRD2,
IL23A, ANKRD7, MINDY4B, SLC48A1, BPY2B, ZC2HC1B, BPY2, ZNF23, SEC24C, OR4S2, TIAM1, SCD5, ZC2HC1A, GNB2, CXCL17, ID1, TCP11X2, CYP2B6, DGAT2L6, VN1R1, RIPOR2, CFAP126, HLA-DQA2, TPST2, IDI1,
ADGRL4, PTN, MCTS2, POU2AF2, SPAAR, MIURF, ITGB5, TPH2, BTAF1, VDAC2, MTRES1, RNASE3, PCNP, ZACN, OXA1L, WRAP53, RGS18, SPRR4, OR7A17, ZNF791, VEPH1, IGDCC4, STK11IP, MOG, KRTAP10-8,
OSER1, BHMT2, ARF5, IL6, KRTAP7-1, PGM2, UBE2V2, CPA6, RBMY1J, GNG3, OR5AC2, RBMY1B, RBMY1D, GJA10, RNFT2, SPRING1, RSU1, ZNG1F, CAMSAP1, PSKH2, SLFN12, IGSF1, INTS9, IFT54, ZNF821,
KTN1, SEC61A1, LCE1E, UNC93A, TMED7, TMEM207, KRT12, CD1E, EQTN, FDXACB1, DEFB107A, PIK3R3, SORD, RBM33-DT, SPATA31G1, ZNF418, BEND5, KCNH7, MPL, UBA5, KRTAP19-7, CCR8, CKMT1A, CKMT1B, OR14I1,
RIIAD1, DCSTAMP, MYCN, TMPRSS12, PXDN, RASSF8, ZNF615, ULBP3, CD82, ERVV-2, SERPINB11, PAIP2B, HMGXB3, PRRG4, ERVH48-1, DSPP, LYVE1, FAXDC2, PCNX4, CCDC70, MRPL11, OSCAR, PCDHGA6, PPP1R7, NDUFA3,
PKD1L2, ZFP28, DSG1, CCDC91, OR10P1, DPY19L4, TEX35, EIF5, ZNF697, SNAP23, ZNF106, GPBAR1, CLVS1, BRCA2, TRABD2A, CRHR2, CLDND1, CPA4, OAZ2, RESP18, PAQR5, SYS1, OR10AC1, NUBP2, PDZK1IP1,
CIMAP3, RBM23, POLH, XCL1, ABCF3, SEC23B, RHOF, DNAJC8, RGS22, ATP5F1B, DNASE1, AAR2, HSD3B1, KHNYN, CLIP3, TSR2, ANKS4B, OR5L1, KRTAP21-1, SYT12, SCYGR5, MTHFD2, ZNF574, SPDL1, STAMBPL1,
TNRC6C, PCDHGA2, KRT15, DYRK1B, RAD23A, ECI1, BUB1B-PAK6, RORA, USP15, SPATA31C2, SLC6A14, MATN1, TAS2R30, SPATA31C1, CATSPERZ, NSUN6, THAP9, LIPG, ARL5B, PCMTD2, PICALM, SUGT1, SLC5A8, AKAP5, SBDS,
PDK4, ING4, CORO7-PAM16, LRRC49, APLP1, PFKFB1, SEMA6A, ACTL8, CEP89, BABAM2, SSRP1, PTPRU, SLC17A4, PCDHGA7, FAM86B2, FAM86B1, AADACL3, CDK9, EEF2KMT, CT45A10, SLC6A15, FAM117A, TMCO5A, PLK4, TRIM60,
TAF12, MPDU1, ACOT13, TDP2, OR4B1, PIK3R6, REPIN1, NUDT13, ASF1B, CMAS, RPL39, LCN9, FBLIM1, LSM2, ATP9A, MNMIP1, FLAD1, YAE1, CLDN3, CEACAM5, WNT2, OR13J1, IRF2BP1, MRPL20, DUSP4,
TEX26, TRIM6-TRIM34, SMIM31, TPI1, PCDHGB5, SYTL5, CLN5, RPS6KA6, ADTRP, ABCE1, ROBO1, RPSA, LY6G6C, LGMN, CHCHD5, MRPL55, PDIA3, STK24, FOXD4L1, ANAPC10, MIGA2, ERVV-1, AEBP2, LHFPL1, SDHAF3,
H2BC18, PPFIA4, NMT1, RRP15, PCGF5, MCM5, DUXA, CREBRF, SPIC, ORAI3, TOR1AIP2, SEC31A, LSM3, NADSYN1, LPGAT1, IL17RB, DHCR7, PIGS, CD5L, GPR45, CENPE, DEFB105B, PPP2R3C, ESR2, FGFBP2,
LSG1, PRORP, PGAM4, PRSS8, MED12L, DDX3Y, CNTN2, RPL11, MPIG6B, PHGR1, CXCR3, HSPB8, KRTAP4-11, TRIM15, MTFMT, SPMIP7, XPR1, RBM3, MICOS10, MED20, FKBP14, EPG5, TBC1D22B, DNAJC19, CCM2,
GPD1, KRTAP5-7, NPM3, GP9, ATF6, FAM90A19, COLEC11, EIPR1, IL13RA1, TBC1D3, TBC1D3G, TBC1D3I, HSD17B1, ZNF761, LILRA5, ZNF383, DUSP12, ZNF585B, SBSN, SPAM1, FAM8A1

Set: SOX13
SRY (sex determining region Y)-box 13. This gene encodes a member of the SOX (SRY-related HMG-box) family of transcription factors involved in the regulation of embryonic development and in the determination of cell fate. The encoded protein may act as a transcriptional regulator after forming a protein complex with other proteins. It has also been determined to be a type-1 diabetes autoantigen, also known as islet cell antibody 12. [provided by RefSeq, Jul 2008] (NCBI Entrez Gene Database, 9580)
Link: https://ncbi.nlm.nih.gov/gene/9580
